Organism: Escherichia coli K-12
Source: Gene Ontology annotations
Aspect: biological process
Evidence codes: IMP mutant phenotype

Genes annotated directly (1):
- trmB (tRNA m(7)G46 methyltransferase): acts upstream of or within, IMP PMID:12730187

GO term: tRNA (guanine-N7)-methylation
The process whereby a guanine in a tRNA is methylated at the N7 position of guanine.
Identifier: GO:0106004
Parent terms: is a tRNA methylation; is a RNA (guanine-N7)-methylation
